Organism: Homo sapiens
Source: Enrichr library DisGeNET
Set type: genes associated with a disease
Resource: https://www.disgenet.org

Genes (18):
RNU4ATAC, TP63, LIG4, BCOR, HYAL1, ZMPSTE24, LMNA, PIEZO2, SIX3, TCTN3, DHCR24, BRAF, CDH11, HYLS1, KAT6B, KIF7, AMER1, NSUN2

Set: Submucous clefting
